Organism: Homo sapiens
Source: miEAA, miRPathDB GO Biological process mature

microRNAs (2):
- hsa-miR-22-3p
- hsa-miR-126-3p

microRNA set: dendritic cell chemotaxis
